Relations of Homo sapiens RAB5IF in MSigDB transcription factor motif sets, through Pathway Commons

RAB5IF has its expression controlled by ETS2; MAFG; MAZ; NFE2L1; NFE2L2; SP3; TFCP2.